Organism: Xenopus tropicalis
Source: Alliance of Genome Resources disease annotations
Evidence codes: IEA electronic annotation

Associated genes (1):
- kif3b (kinesin family member 3B): implicated via orthology, IEA based on KIF3B (Hsa)

Disease: retinitis pigmentosa 89
A retinitis pigmentosa characterized by onset of retinitis pigmentosa in the first decade of life and additional features of ciliopathy that has material basis in heterozygous mutation in the KIF3B gene on chromosome 20q11.21.
Identifier: DOID:0112146
Synonyms: RP89
Parent terms: is a autosomal dominant disease; is a retinitis pigmentosa
